Leber congenital amaurosis with early-onset deafness
Homo sapiens, Rat Genome Database disease ontology annotations

A sensory system disease characterized by early-onset and severe photoreceptor and cochlear cell loss that has material basis in heterozygous mutation in the TUBB4B gene on chromosome 9q34.3.

Identifier: DOID:0112240
Synonyms: LCAEOD; TUBB4B-related condition; TUBB4B-RELATED DISORDERS
Parent terms: is a autosomal dominant disease; is a Leber congenital amaurosis
Evidence codes: IAGP association of genotype and phenotype

Genes annotated directly (1):
- TUBB4B (tubulin beta 4B class IVb): IAGP from OMIM; IAGP from ClinVar PMID:25741868; IAGP from ClinVar PMID:28492532
